Organism: Homo sapiens
Source: Probes & Drugs

Targets (8):
- ALDH1A1 (aldehyde dehydrogenase 1 family member A1): biochemical pActivity 5.95
- AMPC: biochemical pActivity 6.2
- IMPA1 (inositol monophosphatase 1): biochemical pActivity 4.5
- NPSR1 (neuropeptide S receptor 1): biochemical pActivity 4.6
- PKLR (pyruvate kinase L/R): biochemical pActivity 5.59
- PKM (pyruvate kinase M1/2): biochemical pActivity 7.08; cellular pActivity 7.22
- RORC (RAR related orphan receptor C): biochemical pActivity 4.6
- TSHR (thyroid stimulating hormone receptor): biochemical pActivity 4.5

Compound: ML082
